# ZNF880 (zinc finger protein 880)

Organism: Homo sapiens
Source: ChEA3 tissue library, all tissues
Content: genes co-expressed with the factor in samples of this tissue

Co-expressed genes (300):
ZNG1F, C17orf75, SRP14, TCF23, USHBP1, CHCHD5, P2RY14, COX16, C2orf92, AC110926.4, SSBP2, ZNF528, ZNF626, ZNF544, NBEAL1, FMC1, IMMP1L, SLC30A2, TMEM213, COMMD6, PET100, C2orf81, ARL17B, P2RX5-TAX1BP3, RP11-23E10.4,
RPS14, ZNF568, CENPK, ATF7IP2, H3-3B, CRYZL1, ZNF557, PCDH11Y, MRPL42, PMS2P1, RP11-77H9.1, ZNF876P, AC156455.2, ZKSCAN3, RP11-515E23.1, CEACAM22P, RP11-307A17.2, CFAP92, HIKESHI, ZNF527, CTC-487M23.8, CATSPERB, RPL15, SEM1, NOP10,
UQCR10, TKTL2, DPY30, ZNF675, PCDHGA8, GLB1L3, PDE6A, ZNG1E, SKP1, ZNF841, ATP5MJ, PCDHA4, CABP4, MTFMT, WDSUB1, COMMD1, EXOSC8, SYNJ2BP-COX16, RP11-266L9.1, TMEM258, SARNP, PAAF1, ZNF677, BTF3L4, OLA1P3,
TSLIG1, AP006285.1, AP006285.2, ZNF382, COX7A2, SERF1A, ZBTB8B, PTBP2, CRPPA, ZNF726, ADGRD2, RPAIN, NME6, ZNF814, RPL7, FBXO48, ZNF738, FAM161A, ZNF793, RP11-382D8.5, CCDC66, ZNF674, OPRD1, ZNF99, SNRPB2,
AFG2A, PSMA6, NDUFA12, SUMO1, ATP6V1G1, TMA7, SLC25A16, STRC, ABRACL, DYNLT1, ZNF253, ZNF714, MARK2P9, ZNF667, SNRPG, LLPH, CCDC169, SMN1, DGUOK, POLN, NDUFC2-KCTD14, ZNF154, MRPS18C, RPS27L, F2RL3,
ZNF347, THYN1, COMMD3-BMI1, RP5-1000K24.2, ZNF826P, SLC26A8, INO80C, AP4S1, CYP3A43, DNTTIP2, POLR2G, EIF4E, LSM12, OSTC, RP11-15G8.1, PATE4, CATSPERG, ZNF8, RP11-157L3.11, NCMAP, LSM5, HERC2P5, POU5F2, RAD52, AL354828.2,
COXFA4, HYPK, SMIM8, AC016712.1, RP11-455G16.1, DMAC2L, ZCCHC7, TEX35, ZNF208, TIMM23B, EIF1AY, RPL3P2, C4orf36, PLA2G2C, TAS2R4, ENY2, RP11-80H18.3, C11orf58, POC1B, HCAR1, MTND4P30, APOC1P1, TRAPPC2, UBLCP1, RP11-74M13.4,
LINC02210, CTD-2521M24.4, ZNF713, IFT25, TMEM78, PCDHB13, MORN3, MKRN9P, MRPS33, ANKRD36B, RP11-2I17.1, DNAAF10, ZNF486, RP11-33B1.1, EIF4A1P4, METTL6, OR7D2, ANKRD10, OR11A1, ZNF292, TMEM14B, HERC2P8, ZNF620, ANAPC15, GOLT1B,
OTUD6A, SS18L2, UBE2V2, HINT1, MORF4L1, RP11-551L14.4, ZNF891, MTERF3, RP11-15H20.8, ZFP14, EFCAB5, SDHAF4, NDUFB4, ING3, NPM1P25, WNT9B, RPL21, AGO3, PCDHB1, IFT81, ASB18, TATDN1, LIAS, RP11-484L7.2, SSBP1,
NDUFC1, LYRM4, CHP1, ZIK1P1, RP4-613B23.5, NDUFB6, RP11-480I12.9, C6orf141, ZNF625, RP5-1063M23.3, TCEANC2, RP11-619A10.1, CFAP69, AC009302.2, CNR2, ZNF430, FAAP24, MTF2, NSUN6, MCF2L2, DRC8, YWHAQP5, ASCC1, RBM48, HTR1D,
PAPOLG, CA6, RBX1, TOGARAM2, XPNPEP3, RPL34, ACBD7, MYCBPAP, AP003068.18, CTC-281F24.3, MPLKIP, SMIM26, RP11-229P13.2, EXOSC7, ZNF121, CEP112, DENND5B, AL365202.1, ZNF850, LRRC36, LDHAL6CP, KCNG4, CRIPTO3, SNRPD2, SDCCAG8,
TRIM73, ZNF22, ZNF124, DET1, LSM6, C6orf62, POMP, C12orf43, RO60, RPP30, CASP16P, C9orf85, ZNF286B, TMEM68, ATRX, ATP5MG, SCAI, KCTD19, MAP3K13, ZNF542P, ZNF790, HLA-L, C1orf167, CH17-472G23.2, PTGR2
